GO term: DNA helicase activity
Species: Candida albicans SC5314
Database: Gene Ontology annotations
Description: Unwinding of a DNA helix, driven by ATP hydrolysis.
Identifier: GO:0003678
Synonyms: ATP-dependent DNA helicase activity
Parent terms: is a helicase activity; is a ATP-dependent activity, acting on DNA
Child terms with annotated genes: four-way junction helicase activity (2); single-stranded DNA helicase activity (10); 3'-5' DNA helicase activity (11); 5'-3' DNA helicase activity (4)
Aspect: molecular function
Evidence codes: IBA biological aspect of ancestor; IDA direct assay; IEA electronic annotation

Genes annotated directly (6):
- RVB1: enables, IBA
- RVB2 (RuvB family ATP-dependent DNA helicase reptin): enables, IBA
- CAALFM_C305010CA (DNA helicase): enables, IEA
- RAD3 (TFIIH/NER complex ATP-dependent 5'-3' DNA helicase subunit): enables, IDA PMID:21639847; IEA; IBA
- CAALFM_C201240CA (uncharacterized protein): enables, IBA
- PIF1 (DNA helicase): enables, IDA PMID:28216645

Further genes annotated to more specific terms (16):
- CAALFM_C103260WA (ssDNA-dependent ATPase)
- CAALFM_C107050CA (ATP-dependent 5'-3' DNA helicase)
- CAALFM_C114050CA (ATP-dependent 3'-5' DNA helicase)
- CAALFM_C208740WA (uncharacterized protein)
- CAALFM_CR00060CA (uncharacterized protein)
- CAALFM_CR02970CA (TFIIH/NER complex ATPase/helicase subunit)
- CDC46 (MCM DNA helicase complex subunit)
- CDC47 (DNA replication licensing factor MCM7)
- CDC54 (MCM DNA helicase complex subunit)
- DNA2 (bifunctional ATP-dependent DNA helicase/ssDNA endodeoxyribonuclease)
- HMI1 (ATP-dependent 3'-5' DNA helicase)
- MCM2 (MCM DNA helicase complex subunit)
- MCM3 (MCM DNA helicase complex subunit)
- MCM6 (MCM DNA helicase complex subunit)
- MPH1 (3'-5' DNA helicase)
- SGS1 (ATP-dependent DNA helicase)
